Paqr4
Mus musculus, miEAA, miRTarBase mature

microRNAs (3):
mmu-miR-425-5p, mmu-miR-223-3p, mmu-miR-149-5p
